Organism: Rattus norvegicus
Source: Rat Genome Database disease ontology annotations
Evidence codes: ISO sequence orthology

Genes annotated directly (1):
- Cibar1 (CBY1 interacting BAR domain containing 1): ISO from OMIM; ISO from ClinVar PMID:25741868

Disease: Postaxial Polydactyly, Type A9
A disease characterized by one or more posterior or postaxial digits. (OMIM)
Identifier: DOID:9002200
Synonyms: PAPA9
Parent terms: is a Postaxial Polydactyly
